# NONHSAG032230

Organism: Homo sapiens
Source: miEAA, NPInter precursor

microRNAs (2):
hsa-mir-148a, hsa-mir-148b
